# hyperekplexia 4

Organism: Mus musculus
Source: Alliance of Genome Resources disease annotations
Evidence codes: IEA electronic annotation

A hyperekplexia that is characterized by extreme hypertonia, stiff and rigid appearance and that has material basis in homozygous mutation in the ATAD1 gene on chromosome 10q23.

Associated genes (1):
- Atad1 (ATPase family, AAA domain containing 1): implicated via orthology, IEA based on ATAD1 (Hsa)

Identifier: DOID:0080581
Synonyms: ATAD1-related condition; HKPX4
Parent terms: is a autosomal recessive disease; is a hyperekplexia
